# EGCG (Epigallocatechin Gallate)

Organism: Homo sapiens
Source: DSigDB
Evidence: kinase inhibitor profiling, MRC panel

Targets (18):
- RPS6KA3 (ribosomal protein S6 kinase A3): 6.0% of control activity at 10.00uM
- PIM1 (Pim-1 proto-oncogene, serine/threonine kinase): 15.0% of control activity at 10.00uM
- AKT2 (AKT serine/threonine kinase 2): 1.0% of control activity at 10.00uM
- NEK2 (NIMA related kinase 2): 5.0% of control activity at 10.00uM
- MARK3 (microtubule affinity regulating kinase 3): 6.0% of control activity at 10.00uM
- DYRK1A (dual specificity tyrosine phosphorylation regulated kinase 1A): 6.0% of control activity at 10.00uM
- HIPK2 (homeodomain interacting protein kinase 2): 15.0% of control activity at 10.00uM
- EPHB3 (EPH receptor B3): 1.0% of control activity at 10.00uM
- DYRK2 (dual specificity tyrosine phosphorylation regulated kinase 2): 0.0% of control activity at 10.00uM
- PRKCZ (protein kinase C zeta): 2.0% of control activity at 10.00uM
- DYRK3 (dual specificity tyrosine phosphorylation regulated kinase 3): 5.0% of control activity at 10.00uM
- YES1 (YES proto-oncogene 1, Src family tyrosine kinase): 12.0% of control activity at 10.00uM
- MAPKAPK5 (MAPK activated protein kinase 5): 5.0% of control activity at 10.00uM
- PLK1 (polo like kinase 1): 7.0% of control activity at 10.00uM
- AURKB (aurora kinase B): 12.0% of control activity at 10.00uM
- SRPK1 (SRSF protein kinase 1): 5.0% of control activity at 10.00uM
- FGFR1 (fibroblast growth factor receptor 1): 6.0% of control activity at 10.00uM
- PAK6 (p21 (RAC1) activated kinase 6): 8.0% of control activity at 10.00uM
